Disease: ovarian small cell carcinoma
Species: Homo sapiens
Database: Rat Genome Database disease ontology annotations
Description: An ovarian carcinoma that is an undifferentiated neoplasm composed of primitive-appearing cells.
Identifier: DOID:6179
Parent terms: is a ovarian carcinoma
Evidence codes: IAGP association of genotype and phenotype

Genes annotated directly (2):
- TP53 (tumor protein p53): IAGP from ClinVar
- SMARCA4 (SWI/SNF related BAF chromatin remodeling complex subunit ATPase 4): IAGP from ClinVar PMID:25741868
